Organism: Candida tropicalis MYA-3404
Source: Gene Ontology annotations
Aspect: biological process
Evidence codes: IEA electronic annotation

Genes annotated directly: acts upstream of or within, IEA (4):
- SGS1 (ATP-dependent DNA helicase)
- TEL1 (DNA-binding protein kinase)
- CTRG_02793 (PIKK family serine/threonine-protein kinase)
- TERT (Tertp)

GO term: replicative senescence
The process by which normal somatic cells reach an irreversible stage of cell cycle arrest following multiple rounds of replication; this end stage is associated with marked changes in gene expression and function. This is a natural barrier to unlimited proliferation of somatic cells, and is believed to be contolled by telomere shortening.
Identifier: GO:0090399
Parent terms: is a cell cycle process
